Organism: Homo sapiens
Source: Harmonizome dataset GO Biological Process Annotations 2025
Set type: biological process
Association: gene-biological process associations from curated gene annotations
Measurement: association by literature curation

Genes (77):
NEUROD1, FGFR1, CNTN4, ROCK1, SOX3, TCF7L2, NREP, CPNE1, HOXD3, YWHAG, SIX3, MEF2C, TCF7L1, MMD2, KCTD11, ECT2, LINC02762, MBD4, SIX1, ID2, ARHGEF2, RMP64, NLGN1, BMP7, NKX2-5,
MOSMO, YWHAH, NRCAM, BIN1, REST, VWC2, ZFHX3, ZEB1, CDK5RAP1, SIN3A, DMD, LOC102724023, HES5, DLL1, NEUROG1, NGF, DKK1, TRIM32, NEUROD2, CALR, ALK, APP, CDK5RAP2, ASCL1, RELN,
PCP4, RHOA, HEYL, DTX1, SOX2, IMPACT, ADRA2B, SOX11, HEY1, LRRK2, BMP2, ZFHX2, LTK, TUNAR, DISP3, ZC4H2, MMD, BEND6, TIAM1, ATOH1, GDPD5, EIF2AK4, GPRC5B, CDK5RAP3, ADRA2C,
CDK5R1, CASZ1

Gene list: regulation of neuron differentiation
Any process that modulates the frequency, rate or extent of neuron differentiation. (Gene Ontology, GO_0045664)
Link: http://amigo.geneontology.org/amigo/term/GO:0045664
